# adult dorsal fan-shaped body

Organism: Drosophila melanogaster
Source: Alliance of Genome Resources curated wild-type expression

Layers 6-9 of the fan-shaped body (Hu et al., 2018; Kacsoh et al., 2019). This region is involved in sleep regulation (Donlea et al., 2011; Donlea et al., 2014; Qian et al., 2017; Yurgel et al., 2019).

Genes expressed here (1):
- AstA-R1 (Allatostatin A receptor 1): (adult stage, in situ reporter) PMID:35105888

Further genes annotated to more specific terms (5):
- NPF (neuropeptide F)
- gce (germ cell-expressed bHLH-PAS)
- mir-let7 (let-7)
- Slob (Slowpoke binding protein)
- lncRNA:let7C (let-7 Complex)

Identifier: FBbt:00049532
Synonyms: adult dFB; adult dFSB; adult dorsal FB; adult dorsal layers of FB; dorsal layers of adult fan-shaped body
Parent terms: is a synaptic neuropil subdomain; part of fan-shaped body
Child terms with annotated genes: fan-shaped body layer 6 (1); fan-shaped body layer 7 (1); fan-shaped body layer 8 (5)
